Gene list: peptidyl-proline hydroxylation (GO:0019511)
Species: Caenorhabditis elegans
Database: WormEnrichr library Coexpression Predicted GO Biological Process 2018
Set type: genes predicted for the term from their co-expression with genes already linked to it

Genes (200):
acn-1 acy-3 afd-1 agmo-1 ajm-1 alg-1 alp-1 apa-2 apl-1 asd-2 atf-2 atgp-1 B0198.3 B0205.4 bicd-1 blmp-1 bre-1 bus-18 bus-24 bus-4 bus-8 C05C8.7 C14B9.2 C14H10.3 C30A5.10
cdh-3 ceh-20 ceh-22 ceh-34 chd-3 cht-4 chw-1 clec-78 col-121 col-128 col-76 col-99 cpt-4 crb-1 crt-1 cwn-1 cyn-5 cysl-1 D1005.2 daf-6 deb-1 dep-1 dgn-1 dhp-2 dlg-1
dma-1 dnj-7 dpy-1 dpy-11 dpy-17 dpy-18 dpy-2 dpy-3 dpy-31 dpy-5 dpy-7 dpy-8 dre-1 dys-1 ebax-1 eef-1A.2 eff-1 efn-2 egl-30 egl-46 emb-9 epi-1 eps-8 exc-7 F11E6.8
F14B4.1 F26A10.2 F35H10.10 F36H9.5 F43B10.1 F47G4.4 frm-2 gldi-7 glf-1 grdn-1 grh-1 hbl-1 hlb-1 hsp-3 hst-3.2 ile-2 jac-1 jmjd-3.1 K02G10.5 klc-2 lam-1 lam-2 ldb-1 let-2 let-268
let-4 let-653 let-805 lgc-27 lgl-1 lin-17 lin-42 lit-1 lon-3 lon-8 lpr-1 lpr-4 lpr-6 lrch-1 lrp-1 madd-2 madf-5 mboa-1 mig-10 mig-15 mig-6 mlt-10 mnr-1 myrf-1 nab-1
nas-37 nhx-9 nid-1 nstp-9 nsy-4 pat-2 pat-4 pdi-2 peb-1 pha-4 phy-2 plpr-1 plx-2 ptr-1 ptr-18 ptr-4 ptrn-1 pxn-2 qua-1 R03E9.2 R09E10.5 rgl-1 rol-6 rrc-1 sdha-1
sdpn-1 sec-16A.2 set-27 set-30 shn-1 sma-1 spc-1 spon-1 sqt-1 sqt-2 sqt-3 srf-3 strm-1 sup-37 syd-2 syg-1 syg-2 sym-2 T04B8.5 T06A4.1 T06A4.3 T12E12.6 T14G8.3 tag-123 tln-1
toca-1 tsp-14 twf-2 twk-11 uggt-1 uig-1 unc-112 unc-44 unc-5 unc-52 unc-6 unc-68 unc-70 unc-82 unc-83 vab-10 vab-19 W09D10.5 wrt-1 Y105E8B.9 Y18H1A.9 ZC190.4 zipt-7.2 zmp-2 zoo-1
